TG(20:3n6/15:0/22:5(4Z,7Z,10Z,13Z,16Z))
Homo sapiens, Harmonizome dataset HMDB Metabolites of Enzymes

Link: http://www.hmdb.ca/metabolites/HMDB53669
Set type: metabolite
Association: protein-metabolite associations by manual literature curation
Measurement: association by literature curation

Genes (34):
- PNLIP (pancreatic lipase)
- CPT1B (carnitine palmitoyltransferase 1B)
- CPT2 (carnitine palmitoyltransferase 2)
- MTTP (microsomal triglyceride transfer protein)
- LPL (lipoprotein lipase)
- SLC27A1 (solute carrier family 27 member 1)
- MOGAT1 (monoacylglycerol O-acyltransferase 1)
- P4HB (prolyl 4-hydroxylase subunit beta)
- MGLL (monoglyceride lipase)
- CD36 (CD36 molecule (CD36 blood group))
- LIPG (lipase G, endothelial type)
- APOB (apolipoprotein B)
- PNPLA4 (patatin like domain 4, phospholipase and triacylglycerol lipase)
- LIPE (lipase E, hormone sensitive type)
- CES1 (carboxylesterase 1)
- MOGAT3 (monoacylglycerol O-acyltransferase 3)
- CEL (carboxyl ester lipase)
- CPT1A (carnitine palmitoyltransferase 1A)
- CETP (cholesteryl ester transfer protein)
- PNPLA3 (patatin like domain 3, 1-acylglycerol-3-phosphate O-acyltransferase)
- APOE (apolipoprotein E)
- DGAT1 (diacylglycerol O-acyltransferase 1)
- LIPA (lipase A, lysosomal acid type)
- APOA4 (apolipoprotein A4)
- APOC3 (apolipoprotein C3)
- LIPF (lipase F, gastric type)
- DGAT2 (diacylglycerol O-acyltransferase 2)
- APOA5 (apolipoprotein A5)
- PLB1 (phospholipase B1)
- APOA1 (apolipoprotein A1)
- LIPC (lipase C, hepatic type)
- MOGAT2 (monoacylglycerol O-acyltransferase 2)
- PNLIPRP1 (pancreatic lipase related protein 1)
- PNLIPRP2 (pancreatic lipase related protein 2 (gene/pseudogene))
